Relations of Homo sapiens CCDC47 in curated interaction databases, through Pathway Commons

CCDC47 interacts with ACSL3 (BioGRID) [PMID 35271311]; ADPGK (BioGRID) [PMID 35271311]; AKAP1 (BioGRID) [PMID 34079125]; ALDH3A2 (BioGRID) [PMID 35271311]; ALG6 (BioGRID) [PMID 35271311]; ALG8 (BioGRID) [PMID 35271311]; ALG9 (BioGRID) [PMID 35271311]; AMFR (BioGRID) [PMID 21343306, 35271311]; ANKLE2 (BioGRID) [PMID 35271311]; ANO7 (BioGRID) [PMID 32176628]; ANPEP (BioGRID) [PMID 34709727]; APLNR (BioGRID) [PMID 33961781]; ARF6 (IntAct/BioGRID) [PMID 17353931, 34079125]; ARL6IP5 (BioGRID) [PMID 35271311]; ARV1 (BioGRID) [PMID 35271311]; ASIC4 (BioGRID) [PMID 33961781]; ASPH (BioGRID) [PMID 35271311]; ATG16L1 (BioGRID) [PMID 30196744]; ATP13A1 (BioGRID) [PMID 35271311]; ATP1A1 (BioGRID) [PMID 35271311]; ATP1B3 (BioGRID) [PMID 35271311]; ATP2A1 (BioGRID) [PMID 34079125]; ATP2A2 (BioGRID) [PMID 35271311]; ATP6AP2 (BioGRID) [PMID 35271311]; B2M (IntAct) [PMID 28169297].
CCDC47 interacts with B3GAT1 (BioGRID) [PMID 34079125]; BCAP31 (BioGRID) [PMID 34079125]; BIRC3 (BioGRID) [PMID 30948266]; BNIP1 (BioGRID) [PMID 35271311]; BRI3BP (BioGRID) [PMID 35271311]; BSG (BioGRID) [PMID 34709727]; BVES (BioGRID) [PMID 35271311]; C11orf65 (IntAct/BioGRID) [PMID 30021884]; C4orf3 (BioGRID) [PMID 35271311]; CA9 (BioGRID) [PMID 28692057]; CALR3 (BioGRID) [PMID 34079125]; CALU (BioGRID) [PMID 34079125]; CANX (IntAct/BioGRID) [PMID 29568061, 35271311]; CCDC107 (BioGRID) [PMID 33961781]; CCDC167 (BioGRID) [PMID 35271311]; CCDC6 (BioGRID) [PMID 35384245]; CCNF (BioGRID) [PMID 36114006]; CDC34 (BioGRID) [PMID 29564676]; CDC42 (BioGRID) [PMID 31871319]; CDK5RAP3 (BioGRID) [PMID 35271311]; CDS2 (BioGRID) [PMID 35271311]; CENPA (BioGRID) [PMID 34079125]; CEP162 (IntAct/BioGRID) [PMID 30021884]; CEPT1 (BioGRID) [PMID 35271311]; CFTR (IntAct) [PMID 36012204].
CCDC47 interacts with CIAO1 (BioGRID) [PMID 37689310]; CISD2 (BioGRID) [PMID 35271311]; CKAP4 (BioGRID) [PMID 34079125, 35271311]; CLCC1 (BioGRID) [PMID 35271311]; CLEC16A (BioGRID) [PMID 36538041]; CLEC4D (BioGRID) [PMID 34709727]; CLEC4E (BioGRID) [PMID 34709727]; CLN3 (IntAct/BioGRID) [PMID 20562859]; CLPTM1 (BioGRID) [PMID 35271311]; CLPTM1L (BioGRID) [PMID 35271311]; CLTC (BioGRID) [PMID 26344197]; CNIH4 (BioGRID) [PMID 35271311]; CNR2 (IntAct/BioGRID) [PMID 31616248]; COMT (BioGRID) [PMID 35271311]; COPB2 (BioGRID) [PMID 35271311]; COPS5 (IntAct/BioGRID) [PMID 21145461]; COX14 (IntAct/BioGRID) [PMID 29568061]; CTDNEP1 (IntAct/BioGRID) [PMID 27880917]; CUL3 (IntAct/BioGRID) [PMID 21145461, 35563538]; CXADR (BioGRID) [PMID 34079125]; CYB5A (BioGRID) [PMID 35271311]; CYB5B (BioGRID) [PMID 26344197]; CYBC1 (BioGRID) [PMID 35271311]; CYBRD1 (BioGRID) [PMID 35271311]; CYP2C9 (BioGRID) [PMID 34079125].
CCDC47 interacts with CYP51A1 (BioGRID) [PMID 35271311]; DAD1 (BioGRID) [PMID 35271311]; DCAKD (BioGRID) [PMID 35271311]; DDOST (BioGRID) [PMID 35271311]; DDRGK1 (BioGRID) [PMID 32807901, 35271311]; DERL1 (BioGRID) [PMID 34079125, 35271311]; DERL2 (BioGRID) [PMID 35271311]; DGKE (BioGRID) [PMID 35271311]; DHCR7 (BioGRID) [PMID 35271311]; DHDH (BioGRID) [PMID 33961781]; DHFR2 (BioGRID) [PMID 34079125]; DNAJB12 (BioGRID) [PMID 35271311]; DNAJB14 (BioGRID) [PMID 35271311]; DNAJC1 (BioGRID) [PMID 33957083, 35271311]; DNAJC14 (BioGRID) [PMID 35271311]; DNAJC16 (BioGRID) [PMID 33957083, 35271311]; DNAJC19 (BioGRID) [PMID 33957083]; DNAJC22 (BioGRID) [PMID 33957083]; DNAJC25 (BioGRID) [PMID 33957083]; DNAJC30 (BioGRID) [PMID 33957083]; DOCK3 (IntAct/BioGRID) [PMID 32203420]; DPP4 (BioGRID) [PMID 34709727]; DPY19L4 (BioGRID) [PMID 35271311]; DRG1 (BioGRID) [PMID 35271311]; ECT2 (BioGRID) [PMID 22990118].
CCDC47 interacts with EDEM1 (BioGRID) [PMID 32423001]; EFTUD2 (BioGRID) [PMID 28515276]; EGFR (BioGRID) [PMID 24797263]; EGLN3 (BioGRID) [PMID 26972000]; EI24 (BioGRID) [PMID 35271311]; ELOVL5 (BioGRID) [PMID 34079125, 35271311]; ELOVL7 (BioGRID) [PMID 35271311]; EMC1 (BioGRID) [PMID 35271311]; EMC10 (BioGRID) [PMID 35271311]; EMC2 (BioGRID) [PMID 27342126, 35271311]; EMC3 (BioGRID) [PMID 35271311]; EMC4 (BioGRID) [PMID 35271311]; EMC6 (BioGRID) [PMID 35271311]; EMC7 (BioGRID) [PMID 35271311]; EMC8 (BioGRID) [PMID 35271311]; EMC9 (BioGRID) [PMID 35271311]; EMD (BioGRID) [PMID 34079125, 35271311]; ERGIC1 (BioGRID) [PMID 34079125]; ERGIC2 (BioGRID) [PMID 34079125]; ERLIN1 (BioGRID) [PMID 35271311]; ERLIN2 (IntAct/BioGRID) [PMID 21343306, 35271311]; ERMP1 (BioGRID) [PMID 35271311]; ESR1 (IntAct/BioGRID) [PMID 31527615]; ESR2 (BioGRID) [PMID 29509190]; ESYT1 (BioGRID) [PMID 35271311].
CCDC47 interacts with ESYT2 (BioGRID) [PMID 35271311]; EVC2 (IntAct/BioGRID) [PMID 26638075]; FAM174A (BioGRID) [PMID 33961781]; FAM20C (BioGRID) [PMID 32149426]; FAM241B (BioGRID) [PMID 35271311]; FBXL20 (BioGRID) [PMID 35271311]; FBXW7 (BioGRID) [PMID 33658012]; FCN3 (BioGRID) [PMID 33961781]; FDFT1 (BioGRID) [PMID 35271311]; FFAR1 (BioGRID) [PMID 33961781]; FICD (BioGRID) [PMID 35271311]; FIS1 (BioGRID) [PMID 32877691]; FKBP8 (BioGRID) [PMID 32877691, 35271311]; FNDC3A (BioGRID) [PMID 35271311]; GJA1 (BioGRID) [PMID 34079125]; GJD3 (BioGRID) [PMID 34079125]; GP1BB (BioGRID) [PMID 35271311]; GPAA1 (BioGRID) [PMID 35271311]; GPR182 (BioGRID) [PMID 33961781]; GPR45 (BioGRID) [PMID 33961781]; GPX8 (BioGRID) [PMID 35271311]; GSTK1 (IntAct) [PMID 17353931]; H2BC10 (BioGRID) [PMID 34079125]; H2BC4 (BioGRID) [PMID 34079125]; H2BC6 (BioGRID) [PMID 34079125].
CCDC47 interacts with H2BC7 (BioGRID) [PMID 34079125]; H2BC8 (BioGRID) [PMID 34079125]; HDLBP (BioGRID) [PMID 36244648]; HMOX1 (BioGRID) [PMID 35271311]; HMOX2 (BioGRID) [PMID 35271311]; HNF4A (BIND) [PMID 14988562]; HNRNPH1 (BioGRID) [PMID 26760575]; HRAS (IntAct) [PMID 30194290]; HSD17B11 (BioGRID) [PMID 34079125]; HSD3B7 (BioGRID) [PMID 34079125]; HSPA1A (BioGRID) [PMID 32687490]; HSPA1B (BioGRID) [PMID 32687490]; HSPA7 (BioGRID) [PMID 32687490]; HYOU1 (BioGRID) [PMID 35271311]; ICMT (BioGRID) [PMID 35271311]; IGF1R (IntAct/BioGRID) [PMID 35384245]; IKBIP (BioGRID) [PMID 35271311]; ILK (IntAct/BioGRID) [PMID 25852190]; INS (BioGRID) [PMID 32457219]; INSR (IntAct/BioGRID) [PMID 35384245]; IRAK1 (BioGRID) [PMID 21903422]; IRAK2 (IntAct) [PMID 21903422]; IRF3 (BioGRID) [PMID 33961781]; IRF7 (IntAct/BioGRID) [PMID 21903422]; JAGN1 (BioGRID) [PMID 35271311].
CCDC47 interacts with JPH1 (BioGRID) [PMID 35271311]; JUN (IntAct) [PMID 25609649]; KAT5 (IntAct) [PMID 32814053]; KRAS (IntAct/BioGRID) [PMID 30194290, 34079125]; LAMP1 (IntAct/BioGRID) [PMID 29568061, 34079125]; LAMP2 (BioGRID) [PMID 34079125]; LAMP3 (BioGRID) [PMID 34079125]; LBR (BioGRID) [PMID 35271311]; LMAN1 (BioGRID) [PMID 34079125]; LMAN2 (BioGRID) [PMID 35271311]; LMBR1L (BioGRID) [PMID 31073040]; LMF2 (BioGRID) [PMID 35271311]; LMNA (IntAct/BioGRID) [PMID 22412018, 29568061, 34079125]; LMNB1 (BioGRID) [PMID 34079125]; LMO3 (IntAct) [PMID 32814053]; LNPK (BioGRID) [PMID 34079125]; LRPPRC (BioGRID) [PMID 35271311]; LRRC59 (BioGRID) [PMID 34079125, 35271311]; LRRC8E (BioGRID) [PMID 35271311]; LRRK2 (IntAct) [PMID 31046837]; MACO1 (BioGRID) [PMID 35271311]; MAGEA6 (IntAct) [PMID 17353931]; MAGT1 (BioGRID) [PMID 35271311]; MANBAL (BioGRID) [PMID 35271311]; MAP1LC3B (BioGRID) [PMID 33545068].
CCDC47 interacts with MAP7D1 (IntAct/BioGRID) [PMID 30021884]; MARCHF5 (BioGRID) [PMID 32877691]; MARCHF8 (BioGRID) [PMID 32614325]; MARCKS (BioGRID) [PMID 34079125]; MBOAT2 (BioGRID) [PMID 35271311]; MBOAT7 (BioGRID) [PMID 35271311]; MFSD4A (BioGRID) [PMID 33961781]; MGARP (BioGRID) [PMID 33961781]; MGST1 (BioGRID) [PMID 35271311]; MIA2 (BioGRID) [PMID 35271311]; MLEC (BioGRID) [PMID 35271311]; MMGT1 (BioGRID) [PMID 27342126, 35271311]; MOGS (BioGRID) [PMID 35271311]; MOSPD2 (IntAct/BioGRID) [PMID 29858488, 35271311]; MPO (IntAct/BioGRID) [PMID 30021884]; MSMO1 (BioGRID) [PMID 35271311]; MSX2 (BioGRID) [PMID 35356984]; MXRA7 (BioGRID) [PMID 35271311]; MYC (BioGRID) [PMID 29467282]; NAAA (BioGRID) [PMID 33961781]; NAT14 (BioGRID) [PMID 35271311]; NCLN (BioGRID) [PMID 32820719, 35271311]; NEMP1 (BioGRID) [PMID 35271311]; NFXL1 (BioGRID) [PMID 35271311]; NIPA1 (BioGRID) [PMID 35271311].
CCDC47 interacts with NOMO1 (BioGRID) [PMID 35271311]; NOMO3 (BioGRID) [PMID 35271311]; NPC1 (BioGRID) [PMID 33144569]; NR2C2 (BioGRID) [PMID 30463901]; NR3C1 (BioGRID) [PMID 31182584]; NR4A1 (BioGRID) [PMID 33087562]; NRAS (IntAct/BioGRID) [PMID 30194290]; NTRK1 (BioGRID) [PMID 25921289]; NTRK3 (IntAct/BioGRID) [PMID 35384245]; NUP155 (BioGRID) [PMID 34079125]; NUS1 (BioGRID) [PMID 35271311]; ODR4 (BioGRID) [PMID 35271311]; OGT (BioGRID) [PMID 32994395]; OIT3 (BioGRID) [PMID 33961781]; OST4 (BioGRID) [PMID 35271311]; OTULINL (BioGRID) [PMID 31056421]; P2RX2 (BioGRID) [PMID 33961781]; P2RY6 (IntAct/BioGRID) [PMID 30833792]; PANX1 (BioGRID) [PMID 34079125]; PAQR7 (BioGRID) [PMID 35271311]; PARP16 (BioGRID) [PMID 35271311]; PCM1 (BioGRID) [PMID 35384245]; PDIA4 (BioGRID) [PMID 34079125]; PGRMC1 (BioGRID) [PMID 35271311]; PGRMC2 (BioGRID) [PMID 35271311].
CCDC47 interacts with PHB1 (BioGRID) [PMID 27025967]; PHB2 (BioGRID) [PMID 26344197]; PHLDA3 (IntAct/BioGRID) [PMID 17353931]; PIGK (BioGRID) [PMID 35271311]; PIGS (BioGRID) [PMID 35271311]; PIGT (BioGRID) [PMID 35271311]; PIGU (BioGRID) [PMID 35271311]; PLA1A (BioGRID) [PMID 33961781]; PLEKHA4 (BioGRID) [PMID 31091453]; PLGRKT (IntAct) [PMID 29568061]; POMGNT2 (BioGRID) [PMID 35271311]; PON2 (BioGRID) [PMID 35271311]; POR (BioGRID) [PMID 35271311]; PREB (BioGRID) [PMID 35271311]; PRKCA (IntAct) [PMID 32814053]; PRKN (BioGRID) [PMID 35256949, 35509820]; PRNP (BioGRID) [PMID 36543142]; PRTN3 (BioGRID) [PMID 33961781]; PSMD14 (BioGRID) [PMID 30745168]; PSPC1 (BioGRID) [PMID 35271311]; PTDSS2 (BioGRID) [PMID 35271311]; PTEN (BioGRID) [PMID 31685992]; PTPN1 (BioGRID) [PMID 27432908, 32877691, 35271311]; PTPRS (IntAct/BioGRID) [PMID 30021884]; PTRH2 (BioGRID) [PMID 29568061, 35271311].
CCDC47 interacts with PXMP2 (BioGRID) [PMID 34079125]; PYCR1 (BioGRID) [PMID 26344197]; RAB11A (BioGRID) [PMID 34079125, 37232246]; RAB1A (BioGRID) [PMID 26344197]; RAB1B (BioGRID) [PMID 26344197]; RAB25 (BioGRID) [PMID 37232246]; RAB2A (BioGRID) [PMID 34079125]; RAB35 (BioGRID) [PMID 34079125]; RAB3B (BioGRID) [PMID 34079125]; RAB4A (BioGRID) [PMID 34079125, 37232246]; RAB5A (BioGRID) [PMID 34079125]; RAB5C (BioGRID) [PMID 34079125]; RAB5IF (BioGRID) [PMID 35271311]; RAB7A (BioGRID) [PMID 34432599]; RAB9A (BioGRID) [PMID 34079125]; RAC1 (BioGRID) [PMID 31871319]; RAC2 (BioGRID) [PMID 31871319]; RAC3 (BioGRID) [PMID 31871319]; RAF1 (BioGRID) [PMID 36244648]; RB1CC1 (BioGRID) [PMID 34226595]; RDH11 (BioGRID) [PMID 35271311]; REEP5 (BioGRID) [PMID 34079125]; RER1 (BioGRID) [PMID 35271311]; RET (IntAct/BioGRID) [PMID 35384245]; RETSAT (BioGRID) [PMID 35271311].
CCDC47 interacts with RFT1 (BioGRID) [PMID 35271311]; RHBDD1 (BioGRID) [PMID 31177093, 35271311]; RHBDD2 (BioGRID) [PMID 35271311]; RHBDF2 (BioGRID) [PMID 31177093]; RHOA (BioGRID) [PMID 31871319]; RHOC (BioGRID) [PMID 31871319]; RHOD (BioGRID) [PMID 31871319]; RHOF (BioGRID) [PMID 31871319]; RHOG (BioGRID) [PMID 31871319]; RHOH (BioGRID) [PMID 31871319]; RHOT2 (BioGRID) [PMID 32877691]; RIPK4 (IntAct/BioGRID) [PMID 26972000]; RMDN3 (BioGRID) [PMID 32877691]; RND2 (BioGRID) [PMID 31871319]; RND3 (BioGRID) [PMID 31871319]; RNF139 (BioGRID) [PMID 32614325]; RNF5 (BioGRID) [PMID 35271311]; RPL31 (BioGRID) [PMID 34079125]; RPL7A (IntAct/HPRD) [PMID 16169070]; RPN1 (BioGRID) [PMID 26344197, 34079125, 35271311]; RPN2 (BioGRID) [PMID 34079125, 35271311]; RPS16 (BioGRID) [PMID 35271311]; RPS6KB2 (IntAct/BioGRID) [PMID 30021884]; RRBP1 (BioGRID) [PMID 35271311]; SACM1L (BioGRID) [PMID 35271311].
CCDC47 interacts with SARM1 (BioGRID) [PMID 21903422]; SCCPDH (IntAct/BioGRID) [PMID 30021884]; SCD (BioGRID) [PMID 35271311]; SEC11A (BioGRID) [PMID 35271311]; SEC11C (BioGRID) [PMID 35271311]; SEC22B (BioGRID) [PMID 35271311]; SEC61A1 (BioGRID) [PMID 35271311]; SEC61A2 (BioGRID) [PMID 35271311]; SEC61B (BioGRID) [PMID 32788342, 34079125, 35271311]; SEC61G (BioGRID) [PMID 35271311]; SEC62 (BioGRID) [PMID 34079125, 35271311]; SEC63 (BioGRID) [PMID 33957083, 35271311]; SELENOT (BioGRID) [PMID 35271311]; SETDB1 (IntAct) [PMID 32814053]; SGPL1 (BioGRID) [PMID 35271311]; SLC12A2 (BioGRID) [PMID 35271311]; SLC15A3 (IntAct/BioGRID) [PMID 30833792]; SLC16A11 (IntAct) [PMID 28666119]; SLC25A46 (BioGRID) [PMID 32877691]; SLC27A2 (BioGRID) [PMID 35271311]; SLC27A4 (BioGRID) [PMID 35271311]; SLC2A1 (BioGRID) [PMID 33961781]; SLC38A10 (BioGRID) [PMID 35271311]; SLC38A2 (BioGRID) [PMID 35271311]; SLC4A2 (BioGRID) [PMID 35271311].
CCDC47 interacts with SMPD4 (BioGRID) [PMID 35271311]; SOAT1 (BioGRID) [PMID 35271311]; SPCS1 (BioGRID) [PMID 35271311]; SPCS2 (BioGRID) [PMID 35271311]; SPRTN (BioGRID) [PMID 33567341]; SRP19 (BioGRID) [PMID 35271311]; SRP68 (BioGRID) [PMID 35271311]; SRPRA (BioGRID) [PMID 35271311]; SRPRB (BioGRID) [PMID 35271311]; SSR1 (BioGRID) [PMID 34079125, 35271311]; SSR3 (BioGRID) [PMID 35271311]; SSR4 (BioGRID) [PMID 35271311]; ST7 (BioGRID) [PMID 29395067]; STAU1 (BioGRID) [PMID 30948266]; STIM1 (BioGRID) [PMID 34079125, 35271311]; STING1 (IntAct/BioGRID) [PMID 21903422]; STT3A (BioGRID) [PMID 35271311]; STT3B (BioGRID) [PMID 35271311]; STX18 (BioGRID) [PMID 35271311]; STX4 (BioGRID) [PMID 34079125]; STX6 (BioGRID) [PMID 34079125]; STX7 (BioGRID) [PMID 34079125]; SYNE3 (BioGRID) [PMID 34079125]; SYVN1 (BioGRID) [PMID 31056421]; TAP1 (BioGRID) [PMID 35271311].
CCDC47 interacts with TBL2 (BioGRID) [PMID 35271311]; TBRG4 (BioGRID) [PMID 35271311]; TCTN2 (IntAct/BioGRID) [PMID 26638075]; TCTN3 (IntAct/BioGRID) [PMID 26638075]; TECR (BioGRID) [PMID 35271311]; TEX264 (BioGRID) [PMID 35271311]; TFRC (BioGRID) [PMID 34709727]; TGFBR2 (BioGRID) [PMID 28443643]; TGOLN2 (BioGRID) [PMID 35696571]; TIA1 (BioGRID) [PMID 35271311]; TIMM23 (BioGRID) [PMID 35271311]; TIRAP (IntAct/BioGRID) [PMID 21903422]; TMBIM4 (IntAct/BioGRID) [PMID 17353931]; TMCO1 (BioGRID) [PMID 32820719, 35271311]; TMED2 (BioGRID) [PMID 35271311]; TMED9 (BioGRID) [PMID 35271311]; TMEM106B (BioGRID) [PMID 33545068]; TMEM109 (BioGRID) [PMID 35271311]; TMEM147 (BioGRID) [PMID 35271311]; TMEM161A (BioGRID) [PMID 35271311]; TMEM17 (IntAct/BioGRID) [PMID 26638075]; TMEM199 (BioGRID) [PMID 35271311]; TMEM214 (BioGRID) [PMID 35271311]; TMEM216 (IntAct/BioGRID) [PMID 26638075]; TMEM237 (IntAct/BioGRID) [PMID 26638075, 35271311].
CCDC47 interacts with TMEM258 (BioGRID) [PMID 35271311]; TMEM33 (BioGRID) [PMID 35271311]; TMEM38B (BioGRID) [PMID 35271311]; TMEM67 (IntAct/BioGRID) [PMID 26638075]; TMPO (BioGRID) [PMID 34079125, 35271311]; TMPRSS11B (BioGRID) [PMID 34709727]; TMPRSS2 (BioGRID) [PMID 34709727]; TMT1A (BioGRID) [PMID 34079125, 35271311]; TMTC3 (BioGRID) [PMID 35271311]; TMUB1 (BioGRID) [PMID 35271311]; TMX2 (BioGRID) [PMID 35271311]; TMX3 (BioGRID) [PMID 35271311]; TMX4 (BioGRID) [PMID 35271311]; TNIP2 (BioGRID) [PMID 27609421]; TOM1L1 (IntAct/BioGRID/HPRD) [PMID 16169070]; TOR1AIP1 (BioGRID) [PMID 35271311]; TPCN1 (BioGRID) [PMID 35271311]; TPP1 (BioGRID) [PMID 35271311]; TPTE (IntAct/BioGRID) [PMID 27880917]; TRAM1 (BioGRID) [PMID 35271311]; TRIM25 (BioGRID) [PMID 29117863]; TRIM28 (BioGRID) [PMID 29955894]; TRIM67 (BioGRID) [PMID 36215168]; TTC13 (BioGRID) [PMID 35271311]; TUSC3 (BioGRID) [PMID 35271311].
CCDC47 interacts with TXNDC15 (BioGRID) [PMID 35271311]; TYW1 (BioGRID) [PMID 35271311]; UBE2G2 (BioGRID) [PMID 35271311]; UBXN4 (BioGRID) [PMID 35271311]; UFL1 (BioGRID) [PMID 32807901, 35271311]; UNC93B1 (IntAct/BioGRID) [PMID 21903422, 30833792]; VAPA (BioGRID) [PMID 34079125, 35271311]; VAPB (BioGRID) [PMID 35271311]; VRK2 (BioGRID) [PMID 35271311]; WDR5 (BioGRID) [PMID 33022573]; WDR83OS (IntAct/BioGRID) [PMID 32814900, 35271311]; WFS1 (BioGRID) [PMID 35271311]; YIPF6 (BioGRID) [PMID 35271311]; YWHAG (IntAct) [PMID 32814053]; ZFPL1 (BioGRID) [PMID 34079125]; ZRANB1 (BioGRID) [PMID 35944360].
CCDC47 is in a complex with WDR83OS (IntAct) [PMID 14681455, 32814900, 36261522].